Organism: Xenopus tropicalis
Source: Gene Ontology annotations
Aspect: cellular component
Evidence codes: IBA biological aspect of ancestor; IEA electronic annotation

Genes annotated directly (3):
- clu (clusterin): located in, IEA
- chga (chromogranin A): is active in, IBA
- dnm1 (dynamin 1): located in, IEA

Further genes annotated to more specific terms (9):
dbh, syt1, cyb561, slc17a9, syt8, syt2, atp8a1, syt5, dnajc5

GO term: chromaffin granule
Specialized secretory vesicle found in the cells of adrenal glands and various other organs, which is concerned with the synthesis, storage, metabolism, and secretion of epinephrine and norepinephrine.
Identifier: GO:0042583
Parent terms: is a secretory granule
Child terms with annotated genes: chromaffin granule lumen (1); chromaffin granule membrane (9)
